Organism: Homo sapiens
Source: Harmonizome dataset DisGeNET Gene-Disease Associations
Set type: disease
Association: gene-disease associations curated from genetic association studies
Measurement: genetic association by data aggregation from genome-wide association and other genetic association studies

Genes (8):
FN1 TGFB1 GPT TGFBI KRT12 VSX1 PLK3 FAS

Gene set: Granular Dystrophy, Corneal
Link: https://www.disgenet.org/browser/0/1/0/C0018179
